THP1 (part 2 of 2)
Homo sapiens, Harmonizome dataset CCLE Cell Line Gene CNV Profiles

Set type: cell line
Association: gene-cell line associations by copy number variation of gene across cell lines
Measurement: copy number variation by microarray

Low copy number, continued:
MRPS18B PRR3 MIR877 HLA-E ABCF1 PPP1R10 GNL1 MIR4294 VSTM4 RPL13AP5 LRRC18 MAPK8 RHOBTB1 DLG5 PPIF MBL1P SUPV3L1 SRGN VPS26A PBLD HNRNPH3 KIFBP DDX21 SNORD98 CCAR1
TACR2 DDX50 BLNK ACSM6 ENTPD1 CC2D2B LCOR PGBD3 DRGX SLC18A3 C10orf71 OPALIN BTBD16 TACC2 FAM238C CASK PDK3 ARID5B OR12D2 OR11A1 OR14J1 OR5V1 OR12D3 OR10C1 TRIM27
LOC401242 LOC100129636 ZNF311 OR2W1 OR2B3 OR2J3 ZKSCAN4 ZSCAN26 NKAPL ZSCAN9 TOB2P1 ZSCAN31 SCAND3 GPX5 ZSCAN12 ZSCAN23 LOC100507424 RHNO1 CACNA1C-AS1 TULP3 FOXM1 NRIP2 LOC283440 ITFG2 FKBP4
ANXA2P3 DCP1B DIP2B CCNJ LINC00940 FLJ37201 LINC00865 KIF20B IFIT5 MIR3649 UBE2D1 IPMK ENO4 FBXL14 ZNF503-AS2 ZNF503 NOLC1 PPRC1 LDB1 LINC00942 PITX3 ELOVL3 PRKG1-AS1 TYSND1 SAR1A
NPFFR1 PPA1 NEUROG3 FAM241B HLA-C POU5F1 TCF19 HCG27 SLC48A1 ADD3 SMNDC1 ADD3-AS1 MIR4680 BBIP1 PDCD4-AS1 RPL13AP6 ADRA2A GPAM ZDHHC6 BUB3 HMX2 TMEM273 HSPA12A RAB11FIP2 MIR2110
TDRD1 ADRB1 MIR4483 PLEKHS1 DCLRE1A NHLRC2 CASP7 DNAJB12 DDIT4 MCU RAD52 SEC24C GLUD1P3 BMS1P4 CUZD1 FAM24B-CUZD1 C10orf120 OAT ABRAXAS2 GPR26 TEX36-AS1 UROS FLJ37035 TEX36 MMP21
LOC283038 EDRF1 MIR4484 BCCIP MSMB AGAP7P NCOA4 ANKRD2 C10orf62 UBTD1 FRAT1 FRAT2 PRDX3 WAPL SEC23IP MIR346 ARHGAP19 MICU1 NDP INA PCGF6 NT5C2 GOLGA7B CRTAC1 MARVELD1
CALHM3 SH3PXD2A-AS1 NEURL1 MIR146B EXOC6 HELLS TAF5 ABCC2 MIR1307 ATP5MK DYDC2 DYDC1 ANXA7 ZNF33B LINC00839 MIR1296 MIR5100 ATF1 BMS1 BTBD3 FAM170B-AS1 MUCL3 HLA-J POLR1H PPP1R11
LOC554223 HCG4 HLA-G RPP21 UBD HLA-L GABBR1 HLA-F TRIM26 TRIM40 TRIM10 TRIM15 TRIM31 LINC00502 MIR378C MTRNR2L5 ISM1-AS1 LINC00858 GHITM GPR15LG LRIT2 LRIT1 CDHR1 MIR4295 CYP2C19
PROKR2 DNA2 SLC25A16 TET1 SEL1L2 HK1 NDUFAF5 ESF1 BICC1 TASP1 TCTN3 DNTT MIR3157 ZNF518A ERCC6 PXDC1 XPNPEP1 OR2H1 ZNF391 ZNF204P ZNF184 PGBD1 ZNF165 ZSCAN12P1 ZKSCAN3
ZKSCAN8 ZSCAN16 OR2B6 H3C12 H2BC17 OR2B2 H2AC17 GPX6 KAAG1 MRS2 HDGFL1 ALDH5A1 NRSN1 LINC01012 MIR107 SLC16A12 PANK1 VN1R10P POM121L2 PRSS16 H4C9 LOC100270746 H2BC11 H2BC12 H2AC12
H2AC11 MIR3143 CACUL1 KDM5A PRL NBAT1 SOX4 ID4 MACROH2A2 SGPL1 PCBD1 AIFM2 PRF1 UNC5B-AS1 SLC29A3 NODAL EIF4EBP2 ABT1 ZNF322 HOGA1 MORN4 PI4K2A H3C8 H2BC10 CHAT
H4C7 H4C6 H3C7 H2BC9 INO80D CHST15 PSORS1C3 MYPN PPP3CB HDAC7 RAPGEF3 FAM13C DUSP5 SMC3 PDCD4 SHOC2 CHGB TRMT6 LOC643406 ACOT13 TDP2 AVPI1 H2AC2P C6orf62 H2AC4
SLC17A4 SLC17A1 TRUB1 FHIP2A SHTN1 KCNK18 H3C2 SLC17A2 H4C2 SLC17A3 TRIM38 H1-1 H4C1 H3C1 LRRN4 CRLS1 IAPP HABP2 ANAPC16 SORBS1 ACADSB SLC18A2 NKX1-2 ZRANB1 EEF1AKMT2
FAM53B AP3M1 MIR4296 DHX32 EXOSC1 PGAM1 ZDHHC16 MMS19 SLIT1-AS1 SFXN4 ZNF239 MIR4681 ZNF32-AS3 ZNF32-AS2 ZNF32-AS1 ZNF485 ZNF32 DENND10 SLC16A9 ZNF487 CSGALNACT2 C10orf95-AS1 SLC68A1 C10orf95 ACTR1A
RPEL1 ZFAND4 HMGN4 HCG11 LOC285819 BTN1A1 BTN2A2 BTN3A2 H4C8 BTN2A3P BTN3A3 LGI1 AS3MT CYP17A1 ARMH3 NFKB2 PSD FBXL15 CUEDC2 PAX2 DNMBP HTR7 PRXL2A ZNF37BP TSPAN14
HECTD2-AS1 FAM245A FXYD4 H4C12 H2BC15 H2AC15 H4C11 H3C10 LOC100131289 H2BC13 H2BC14 H2AC13 H2AC14 H1-5 H4C13 H3C11 H2AC16 SFRP5 ZFYVE27 WDFY4 BORCS7-ASMT BORCS7 RNF39 SNORD32B OR2H2
IFITM4P MOG ZFP57 LINC01015 LINC00857 ISM1 WDR11-DT WDR11 TM9SF3 RGR CCSER2 CYP2C9 SFTPA2 CYP2C18 INSYN2A LOC100130539 CXCL12 TRIM39-RPP21 TRIM39 LIPH ZMIZ1-AS1 NUTM2A MAS1L LRTM2 ADIPOR2
ALDH18A1 IFIT1 IFIT1B IFIT3 IFIT2 CCDC77 MCCD1 ZNF705A SLC6A13 VSIR PALD1 IFFO1 GAPDH SPSB2 ATN1 MRPL51 SCARNA10 C12orf57 NCAPD2 VAMP1 CD27 CD24 TAPBPL CD27-AS1 PTPN6
MIR200C MIR141 RPL13P5 DSTNP2 ENO2 PHB2 SCARNA12 GBF1 EMG1 NANOG NANOGNB C1RL-AS1 C1RL RBP5 C1R CD163 CLSTN3 LPCAT3 C1S PEX5 ACSM4 DPPA3 APOBEC1 GDF3 CLEC4C
CD163L1 VWA2 ACSL5 PSORS1C1 PSORS1C2 HMX3 SHLD1 BMP2 HAO1 TMX4 MCM8 GPCPD1 GMNN RIPOR2 SNAP25 KIAA0319 LAMP5 ANKEF1 H1-2 H2BC1 H2AC1 CMAHP SCGN GFRA1 NRAP
SLCO1A2 MICB CLRN3 CLEC2D CHST3 SLCO1C1 SMIM13 ERVFRD-1 SIRT5 LOC100130357 TBC1D7 NOL7 RANBP9 RNF182 VCL LINC00619 HNRNPA3P1 LRRC23 TPMT NHLRC1 OPN4 ANKRD30BP3 MIR3156-1 RSU1P2 ZNF22-AS1
DEPP1 ZNF22 GLUD1 FAM25A OR13A1 SUFU HLA-B GRID1-AS1 FOXJ2 C3AR1 CLEC4A POU5F1P3 NECAP1 BTN3A1 PCNA PCNA-AS1 TMEM230 CNNM2 RBP4 FFAR4 SFTPD NPS RUFY2 FOXI2 HLA-F-AS1
KATNIP PDLIM1 LOC100129055 ZNF33A TMEM72 FKBP1A SDCBP2-AS1 FKBP1A-SDCBP2 SDCBP2 NSFL1C RAD21L1 SIRPB2 SIRPD CAPZA3 PLCZ1 TAS2R42 TAS2R30 TUBB2B LINC01011 TUBB2A LOC100507194 BPHL NQO2 HTATSF1P2 RIPK1
LINC00841 HCG18 HCG17 CLEC1A CLEC9A CLEC7A CLEC2A CLEC2B CLEC12B CLEC12A KLRF2 KLRF1 TMEM74B DERA KDM6A CEP104 NRN1 FAM110A ARL3 SFXN2 PSAP H1-6 H4C3 TCF15 ARHGAP19-SLIT1
SRXN1 CD83 TBATA FAM66C MIR4679-1 MIR4679-2 LAG3 PTMS ING4 PIANP ACRBP CD4 NOP2 LPAR5 CHD4 SCARNA11 MLF2 PLEKHG6 TNFRSF1A SCNN1A H1-3 TPI1 NUTM2D MIR3192 POLR3F
RBBP9 FAM90A1 SEC23B SMIM26 FAM86FP KLRC4 OTOR SNRPB2 ASCC1 LINC01433 ADRA1D MAGOHB LINC00290 TAS2R50 PRH1 TAS2R13 PRR4 TAS2R10 TAS2R8 TAS2R9 TAS2R7 KLRA1P PRH2 TAS2R14 TECTB
LINC00658 CD69 KLRC3 KLRD1 MKKS GABARAPL1 STYK1 KLRK1 MKI67 KLRC4-KLRK1 LOC339593 MCUR1 SPOCK2 MAK TMEM170B TMEM14B ELOVL2 CPXM2 RERGL MIR3974 SLCO1B7 KAT6B CLEC6A PLEKHA5 RBM24
RNF144B MIR548A1 KDM1B KIF13A DEK RASSF4 SNCG ADIRF MMRN2 ZNF25 PDE6C LOC100506393 SLC2A3 VDR SLC23A2 PRNT PRNP PRND EFHC2 KCNA1 KCNA5 MIR4297 CTAGE7P GLRX3 TFAP2A
TFAP2A-AS1 MIR5689 LINC00518 FGFR2 IFNA22P MAT1A HNRNPF PAK1IP1 CLEC4E CLEC4D TMEM14C CCDC6 STRAP VPS13D DGKB SNPH PSMF1 TMEM254-AS1 IDE PRB3 PRB4 ZNF37A AICDA MFAP5 EDN1
MIR4645 SERPINB9 SERPINB9P1 SERPINB6 TIGAR TCF7L2 FAM217A FAM50B SERPINB1 SCARNA27 EEF1E1 BLOC1S5 EEF1E1-BLOC1S5 PIP5K1P1 HULC SLC35B3 LOC374443 CLEC1B MIR103B2 MIR103A2 PANK2 EPS8 SKP1P2 HFE HCG9
PPP1R3G MIR3691 SMCO3 H2AJ H4C16 WBP11 ERP27 LINC00240 SSR1 SNORD117 DDX39B ATP6V1G2-DDX39B TRIM8 H3C6 CSNK2A1 KIAA1217 ZNF384 GNB3 GPR162 P3H3 PARP11 CDCA3 USP5 LINC00987 PZP2P
A2M-AS1 PZP DZANK1 LINC00851 ITGB1 LINC00842 KAT14 ZNF133 PET117 CLECL1 JAG1 SNRNP48 CCDC186 FERMT1 GFOD1 H2BC4 H2AC6 SLCO1B3 DSP LOC100270804 LINC00652 LINC00612 LHPP RRP12 NUP153
MIR4639 MYLIP FAM8A1 AGAP11 FZD8 MIR4683 FAS-AS1 FAS ZNF33BP1 GUSBP2 FGF23 FERRY3 RAD51AP1 KCNA6 GALNT8 NDUFA9 DYRK4 FGF6 KIF11 GSTO2 GJD4 EBF3 C10orf143 C20orf202 PHC1
M6PR MTRNR2L7 OR2J2 LINC01252 H2BC8 H2AC8 H4C4 H2BC6 DPH1 OVCA2 MIR212 MIR132 POLR1HASP HIC1 CLUH RIMKLB SCP2D1 PRP4K PIK3AP1 TSPAN15 LOC100506314 ZCCHC24 VTI1A ECI2 WRNIP1
LTBR HIVEP1 SPEF1 CENPB TXNDC5 BMP6 LINC01600 RIOK1 RREB1 CAGE1 HKDC1 MANSC1 LOH12CR2 KLRB1 OR1G1 OR1A2 PDE3A MIR1292 UBOX5-AS1 CPXM1 DDRGK1 C20orf141 PCED1A NOP56 UBOX5
TGM6 AVP ZNF343 SNORD86 SNORD57 SNORA51 SNORD119 SNORD110 SNRPB SLC4A11 TMEM239 SNORD56 FASTKD5 MRPS26 OXT GNRH2 GFRA4 OR1D2 OR1A1 OR3A1 OR3A2 CDKN2A-AS1 RPP40 ART4 C12orf60
ARHGDIB PRMT8 SLC52A3 GPLD1 MGME1 OVOL2 PDYN SNORD17 SNX5 ZNF511 TUBGCP2 SPRN CALY MIR3944 FUOM PRAP1 ECHS1 COPS7A SNORD91B SNORD91A TSR1 SRR MNT GUCY2C LIPN
KLRC1 TAS2R20 YBX3 SERPINF2 LINC01559 FLRT3 SMOX SNAP25-AS1 AFAP1L2 PTPRE WNT5B C10orf105 TAS2R31 CSTF2T AEBP2 CREM FANK1 MIR22HG TLCD2 WDR81 MIR22 GMPR BMPR1A CUL2 ALOX5
AKAP3 ZNF248 WBP1L LOXL4 LOC100289473 MIR614 GPRC5D GUCY2GP PIMREG AIPL1 H1-4 H4C5 H3C4 H2BC7 H2AC7 ADISSP LINC00838 H2BC5 METTL16 PAFAH1B1 MIR1253 RNF24 MIR605 SCP2D1-AS1 PIK3C2G
HTRA1 IRF4 OR1E2 TEX56P OR1E1 OR3A3 ASPA SPATA22 EMP1 PLCB4 PAK5 SCART1 LY86 STOX1 MGST1 ITPA ADAM33 LMO3 LZTS3 VPS16 ANKRD22 OR1D4 TRPV3 NKX6-2 LINC01168
CDC25B AP5S1 OSBPL5 MGP RERG PDE6H LINC02870 FOXC1 PWWP2B MIR4678 RPA1 MINPP1 SIRPG SCRT2 BFSP1 DSTN BHLHA9 LRP6 ADAM8 TRARG1 ACTA2 STAMBPL1 ALOX15P1 C17orf100 MIR4520-1
MIR4520-2 LINC00937 A2M LIPF LIPJ VMO1 PSMB6 PLD2 C17orf107 GLTPD2 MINK1 CHRNE SLC13A5 LIPM PLBD1 LOC100130264 ATF7IP TM4SF5 ENO3 INCA1 CAMTA2 GP1BA PFN1 RNF167 SLC25A11
SPAG7 SLC52A1 KIF1C SIRPA LINC01164 BNIP3 PPP2R2D GCM2 ADTRP OLR1 SCARF1 PRPF8 RILP MYO1C DTNBP1 RGS10 PITPNA-AS1 INPP5K BTN2A1 DDX47 RPL13AP20 NTF3 SH2D4B A2ML1 CDYL
P2RX5 P2RX5-TAX1BP3 EMC6 TAX1BP3 HSPA12B ZNF594 USP6 ZNF232 KLRG1 RPAIN MIS12 DERL2 LOC728392 C1QBP HASPIN KIAA0753 RABEP1 TXNDC17 MED31 SHPK TBC1D28 TMEM72-AS1 RTN4RL1 MYBBP1A GGT6
SPNS2 ATP2A3 TMEM52B P2RX1 CAMKK1 FRMPD2 DUSP16 ABLIM1 CCDC7 NAA20 FAM234B MIEF2 ELOVL2-AS1 SMCR8 LLGL1 FLII ALKBH5 EBF4 TGM3 IDH3B DNAAF9 ATRN SIGLEC1 LRRC27 ADGRA1
HUS1B PLD6 COPS3 OR3A4P HCG22 LOC574538 UNC5B STK35 INSM1 PCSK2 BANF2 RRBP1 PTPRO LRRC20 FOXQ1 FOXF2 ZMYND15 MED11 CXCL16 ARRB2 SERPINF1 EVPLL LILRB3 SLX4IP H3C3
H2BC3 LILRA6 SLCO1B1 OR1D5 MYOF LINC00840 SLC43A2 CAP2 CRK GPRIN2 SYT15 SPTLC3 MGC12916 CDRT15 RASSF2 ZNF365 E2F3 PITPNM3 MIR613 CDKN1B C6orf52 CREBL2 GPR19 CCNY FOXO3B
ZNF286B C10orf90 GSG1 MGMT TAS2R46 GDF10 SACK1G XAF1 LOC100506207 CRNKL1 VWF SHMT1 TOP3A COL13A1 ANGPT4 PTPRA TLL2 SMYD4 FLCN CRACR2A MED9 RASD1 CH25H LOC392196 ZNF705D
PELP1 SGSM2 DTD1 NRP1 RBM20 BACC1 BCL6B MIR497 RNASEK MIR195 SLC16A11 SLC16A13 ALOX12 LOC100506713 RNASEK-C17orf49 MIR497HG CLEC10A ASGR2 PLSCR3 ACADVL MIR324 ELP5 PHF23 DVL2 CTDNEP1
GABARAP CLDN7 SLC2A4 JMJD1C ASGR1 FBXW10 DDX12P TVP23B SUV39H2 YBX2 NLGN2 COMMD3 SPAG6 LOC100499489 TMEM256-PLSCR3 TMEM256 LOC100130992 EBLN1 COMMD3-BMI1 BMI1 RPP38 RPP38-DT ACBD7 ADK OLAH
PPIAP30 LDB3 DCLRE1C SH3PXD2A PSD2 SYCP2L MEIG1 FAM238B FAM238A TSPAN9 MRM3 ARL5B RSPO4 GCNT2 KIF16B APOLD1 EPN2-IT1 YWHAE RNF222 RPL26 SLC25A35 ARHGEF15 RANGRF LOC100128288 KRABD2
RIN2 PLCE1 ANO2 NUP88 NEBL-AS1 C10orf67 TRIM16L PTF1A OTUD1 CTNS MIR1915 MIR1915HG SMG6 SKIDA1 NEBL CDKN2A CDRT15P1 FBXO39 PDSS1 GDF2 TNK1 NCBP3 COX10 GPS2 EIF5A
NEURL4 ACAP1 WSCD1 OPTN PRPF18 ALOX12P2 CDNF MPRIP TIMM23 DPYSL4 LY86-AS1 VENTX MIR202 KNDC1 UTF1 TMC2 HCP5 HCG26 ZNF287 ZNF624 TNFSF13 TNFSF12 TNFSF12-TNFSF13 MIR1288 LYRM4
UBB CENPV F13A1 ATPAF2 SLC35G6 POLR2A GMDS-DT RALGAPA2 MIR4675 LOC283070 MIR33B SREBF1 SMCR5 PAOX PIGL KRT17P5 RNLS SPDYE4 CCDC42 SLC8A1-AS1 TOM1L2 DLG4 ATRNL1 SNORD65 TRPV2
SNORD49B SNORD49A MINDY3 CASC2 VAMP2 B4GALNT3 BORCS6 MIR4521 TMEM107 SNHG29 CNTROB CHRNB1 SPEM2 SPEM1 TMEM102 FGF11 TMEM95 DNAJC1 MFSD6L GPR158-AS1 ST8SIA6-AS1 HACD1 NMT2 SCIMP ZBTB4
AGAP6 TRAPPC1 KCNAB3 SCARNA21 CHD3 LOC284023 DBIL5P GEMIN4 TLCD3A DRG2 NDEL1 SLC2A14 PRB1 TMEM88 KDM6B NAA38 CYB5D1 RPL29P2 GLOD4 ANXA11 C1QL3 NLRP1 SWT1 BCL2L14 MIR4731
MIR1265 PLPP4 PRPSAP2 MCM10 ZFP3 COX10-DT TAS2R19 PHYH UCMA BEND7 SEPHS1 HSPA14 TEKT1 LIAT1 MYO15A NINJ2 EFNB3 MICA THNSL1 DRC3 TEAD4 OLFM3 ST8SIA6 FAM106C ZNF185
SEC61A2 DHTKD1 NUDT5 PER1 LOC100288974 AURKB MIR4480 LRRC75A HES7 ALOX12B MIR4314 PIK3R5 GUCY2D ALOXE3 KCTD11 SLC24A3 PHACTR1 MEIS3P1 MYH10 PIK3R6 ZNF490 CCHCR1 FAM171A1 ELAC2 LOC100130950
APBB1IP TRDMT1 PFAS SLC39A12-AS1 ZEB1-AS1 RFLNB HLA-A HS3ST3B1 HTR7P1 EXOC2 TCERG1L RASGEF1A GAD2 SGMS1 ZSWIM7 MSRB2 MLLT10 ADORA2B CDRT7 SMTNL2 CYB5D2 ZNF488 NSUN6 MAGOH2P SCO1
ADPRM MYH3 LINC00200 WRAP53 ADARB2-AS1 PTCHD3P1 LYZL1 NCOR1 LINC00837 IDI1 IDI2-AS1 IDI2 GTPBP4 ENKUR LARP4B SNORD10 SNORA67 SNORA48 EIF4A1 SENP3-EIF4A1 SENP3 NT5M SLC5A10 GID4 PAPSS2
MBOAT1 UPF2 MTPAP CFAP52 LINC00324 USP17L7 MIR603 CTC1 MYO3A ARHGAP12 TBC1D26 CDRT15P2 KIF5B ANKFY1 ALOX15B USP17L2 NEDD9 FAM66D CCDC144A VIM DIP2C-AS1 MIR5699 SHLD2 MASTL ACBD5
LRRC37A6P PITPNA GRK5 CDRT4 CACNA2D4 LRRTM3 UBE2G1 MYH1 WAC-AS1 TTC19 TMEM220 DEFB130A LOC100133267 ITPRIP PMP22 BAMBI ANKRD30A LIPA CFAP61 MPDU1 CD68 SLIT1 TIMM22 MAP3K8 LYZL2
JCAD RAB18 PIRT TMEM238L CDC123 SHLD2P3 ODAD2 GLP2R YME1L1 LILRA3 KCNJ18 ABI1 KCNJ12 LINC00710 CCZ1 SFTA1P CELF2-AS2 CCDC144NL PRTFDC1 CALML5 UCN3 CALML3 TUBAL3 NET1 TEKT3
TVP23C ZZEF1 LINC00670 MYH4 DHX33 WAC DOC2B PRKCQ-AS1 CTSLP2 ANK2 PRKCQ NPY4R LOC439994 JAKMIP3 STK32C ANK3 PROSER2-AS1 FRG2B SLC47A1 ECHDC3 EPC1 CDRT15L2 DHRS7B B9D1 RNF112
MIR1180 MFAP4 MAPK7 HEBP1 CCDC144CP MKX LOC284009 ANKRD16 IL15RA ZMIZ1 MIR3183 EFNA5 AKR1C8 PTCHD3 SLC6A12 MYOCD TRPV1 SOX15 ARHGAP21 BBS9 HNRNPA1P33 ITIH2 KIN ATP5F1C ZEB1
LIPK KLLN ATAD1 SLC22A23 PROSER2 ALDH3A2 TNFRSF13B ERC1 SORCS1 PSMG4 USP6NL MIR604 MIR938 ANKRD26 FBH1 GDI2 TASOR2 MYH13 BRDT CALHM1 MYLK4 INPP5A DNAH2 MYH2 MIR3155B
MIR3155A FBXW10B AKR1C1 AKAP10 MIR548Q SLC47A2 ARHGAP6 ITIH5 WDR37 GATA3-AS1 CFL1P1 TAF3 RBP3 LOC399715 DHRS7C RAI1 RCVRN KRT16P3 ITGA8 NATD1 IL17RD AKR1C2 BORCS5 LINC02693 RBM17
TXNRD1 EID3 ADARB2 SFMBT2 MAVS MANCR LINC00705 CA10 PITRM1-AS1 GATA3 RET TMEM11 CCDC3 STX8 ACOT11 CDH23 MYH8 SAT2 ARMC3 ULK2 AKR1E2 HS3ST3A1 USP43 CFAP46 AKR1C4
EYA2 SPNS3 ETV6 SLC39A12 ITGAE TVP23C-CDRT4 FXR2 SHBG LINC00654 LOC285768 FOXN3 CDKAL1 RAP1GAP2 IL2RA JARID2 VPS53 MIR31HG PITRM1 ATP1B2 NTN1 PLCB1 KLF6 LINC00700 PCDH15 CTBP2
LINC00707 ARHGAP44 STAM PTER KCNMA1 AKR1C6P SPECC1 ENTPD1-AS1 MXI1 MAP2K3 PFKP ZNF18 MIR744 GPRC5A FAM107B AKR1C3 ALDH3A1 DNAH9 ATXN1 SIPA1L3 PIP4K2A ZNF286A BLOC1S5-TXNDC5 LOC339166 HPSE2
SPATA31A1 LOC653486 LOC100506388 CACNB2 GPR158
